# GO0004702 receptor signaling protein serine threonine kinase activity

Organism: Rattus norvegicus
Source: miEAA, miRWalk GO mature

microRNAs (7):
- rno-miR-130a-3p
- rno-miR-290
- rno-miR-30a-5p
- rno-miR-30b-5p
- rno-miR-30c-5p
- rno-miR-30e-5p
- rno-miR-382-5p
